ABalpppap
Caenorhabditis elegans, Alliance of Genome Resources curated wild-type expression

embryonic cell

Identifier: WBbt:0006641
Parent terms: is a embryonic cell

Genes expressed here (4):
- egl-18 (Putative transcription factor egl-18): (Nematoda Life Stage, in situ reporter) PMID:11532911
- elt-6 (Transcription factor elt-6): (Nematoda Life Stage, in situ reporter) PMID:11532911
- hlh-2 (Helix-loop-helix protein hlh-2): (Nematoda Life Stage, immunohistochemistry) PMID:9187144
- pes-1 (Forkhead box protein pes-1): (Nematoda Life Stage, in situ reporter) PMID:8162851
